Gene set: sodium channel complex
Species: Homo sapiens
Database: Harmonizome dataset GO Cellular Component Annotations 2025
Description: An ion channel complex through which sodium ions pass. (Gene Ontology, GO_0034706)
Link: http://amigo.geneontology.org/amigo/term/GO:0034706
Set type: cellular component
Association: gene-cellular component associations from curated gene annotations
Measurement: association by literature curation

Genes (23):
SCN8A, SCN2A, SCN4B, SCNN1A, SCN2B, SCN9A, SCN7A, SCN5A, GRIK1, GRIK3, SCNN1D, SCN3B, GRIK4, SCN11A, SCN10A, SCN4A, SCN1B, SCNN1G, TRPM4, SCNN1B, SCN3A, SCN1A, GRIK5
